astrocyte development (GO:0014002)
Homo sapiens, miEAA, GO Annotations indirect mature

microRNAs (215):
hsa-miR-3941, hsa-miR-760, hsa-miR-155-3p, hsa-miR-6868-5p, hsa-miR-3159, hsa-miR-1266-3p, hsa-miR-6801-5p, hsa-let-7a-5p, hsa-miR-766-5p, hsa-miR-1247-5p, hsa-miR-4726-3p, hsa-miR-371a-5p, hsa-miR-15a-5p, hsa-miR-561-5p, hsa-miR-644a, hsa-miR-7157-5p, hsa-miR-4753-5p, hsa-miR-512-5p, hsa-miR-4761-5p, hsa-miR-6892-3p, hsa-miR-107, hsa-miR-29c-3p, hsa-miR-218-5p, hsa-miR-6821-3p, hsa-miR-320d,
hsa-miR-4469, hsa-miR-885-3p, hsa-miR-3911, hsa-miR-7849-3p, hsa-miR-513c-3p, hsa-miR-6790-3p, hsa-miR-3663-3p, hsa-miR-3685, hsa-miR-922, hsa-miR-548c-3p, hsa-miR-221-3p, hsa-miR-4647, hsa-miR-6809-3p, hsa-miR-646, hsa-miR-449c-5p, hsa-miR-132-5p, hsa-miR-219a-2-3p, hsa-miR-6838-5p, hsa-miR-615-3p, hsa-miR-501-3p, hsa-miR-6881-3p, hsa-miR-500b-3p, hsa-miR-541-5p, hsa-miR-361-3p, hsa-miR-642a-5p,
hsa-miR-205-5p, hsa-miR-4693-3p, hsa-miR-494-3p, hsa-miR-320a-3p, hsa-miR-497-5p, hsa-miR-222-3p, hsa-miR-506-3p, hsa-miR-603, hsa-miR-3613-5p, hsa-miR-892b, hsa-miR-6132, hsa-miR-335-5p, hsa-miR-29b-3p, hsa-miR-34c-5p, hsa-miR-5682, hsa-miR-3619-5p, hsa-miR-498-5p, hsa-miR-26a-5p, hsa-miR-6894-5p, hsa-miR-8485, hsa-miR-2054, hsa-miR-449b-5p, hsa-miR-891a-3p, hsa-miR-4643, hsa-miR-4717-5p,
hsa-miR-26b-5p, hsa-miR-4657, hsa-miR-5195-3p, hsa-miR-4426, hsa-miR-548v, hsa-miR-214-3p, hsa-miR-888-5p, hsa-miR-424-5p, hsa-miR-670-3p, hsa-miR-4491, hsa-miR-214-5p, hsa-miR-6836-5p, hsa-miR-452-5p, hsa-miR-624-5p, hsa-miR-16-5p, hsa-miR-4753-3p, hsa-miR-22-3p, hsa-miR-371b-5p, hsa-miR-7855-5p, hsa-miR-8054, hsa-miR-4679, hsa-miR-1204, hsa-miR-2276-5p, hsa-miR-491-3p, hsa-miR-200a-3p,
hsa-miR-30a-3p, hsa-miR-6757-3p, hsa-miR-4534, hsa-miR-6749-3p, hsa-miR-185-5p, hsa-miR-129-5p, hsa-miR-147a, hsa-miR-34b-5p, hsa-miR-4701-5p, hsa-miR-1303, hsa-miR-195-5p, hsa-miR-34a-3p, hsa-miR-6780a-3p, hsa-miR-203a-3p, hsa-miR-203a-5p, hsa-miR-320c, hsa-miR-20b-5p, hsa-miR-3671, hsa-miR-320b, hsa-miR-8082, hsa-miR-3915, hsa-miR-34b-3p, hsa-miR-3928-3p, hsa-miR-187-5p, hsa-miR-124-3p,
hsa-miR-7847-3p, hsa-miR-302c-5p, hsa-miR-5197-5p, hsa-miR-329-3p, hsa-miR-129-2-3p, hsa-miR-1203, hsa-miR-7154-3p, hsa-miR-372-5p, hsa-miR-21-5p, hsa-miR-137-3p, hsa-miR-195-3p, hsa-miR-6761-5p, hsa-miR-5739, hsa-miR-548av-5p, hsa-miR-1298-5p, hsa-miR-3606-3p, hsa-miR-1-5p, hsa-miR-7111-3p, hsa-miR-183-3p, hsa-miR-4680-3p, hsa-miR-491-5p, hsa-miR-193b-3p, hsa-miR-4291, hsa-miR-4482-5p, hsa-miR-29a-3p,
hsa-miR-588, hsa-miR-301b-5p, hsa-miR-384, hsa-miR-301a-5p, hsa-miR-105-5p, hsa-miR-5091, hsa-miR-6782-3p, hsa-miR-191-5p, hsa-miR-34a-5p, hsa-miR-4724-5p, hsa-miR-6716-3p, hsa-miR-4252, hsa-miR-302b-5p, hsa-miR-302d-5p, hsa-miR-1972, hsa-miR-7853-5p, hsa-miR-3922-5p, hsa-miR-103a-3p, hsa-miR-196a-5p, hsa-miR-15b-5p, hsa-miR-155-5p, hsa-miR-449a, hsa-miR-765, hsa-miR-145-5p, hsa-miR-621,
hsa-miR-7152-5p, hsa-miR-6515-3p, hsa-miR-8064, hsa-let-7b-5p, hsa-miR-548k, hsa-miR-502-3p, hsa-miR-942-5p, hsa-miR-1236-3p, hsa-miR-378a-3p, hsa-miR-4662b, hsa-miR-616-5p, hsa-miR-373-5p, hsa-miR-211-5p, hsa-miR-4310, hsa-miR-5587-5p, hsa-miR-4750-3p, hsa-miR-140-3p, hsa-miR-4429, hsa-miR-302f, hsa-miR-551b-5p, hsa-miR-4326, hsa-miR-130b-3p, hsa-miR-607, hsa-miR-4714-5p, hsa-miR-3138,
hsa-miR-2682-5p, hsa-miR-513a-3p, hsa-miR-761, hsa-miR-3688-5p, hsa-miR-504-5p, hsa-miR-1179, hsa-miR-6871-3p, hsa-miR-342-3p, hsa-miR-3130-5p, hsa-miR-362-3p, hsa-miR-767-5p, hsa-miR-4256, hsa-miR-340-5p, hsa-miR-216b-5p, hsa-miR-548n
